Transcription factor: MYC (MYC proto-oncogene, bHLH transcription factor)
Species: Homo sapiens
Database: ChEA3 tissue library, other lower GI
Content: genes co-expressed with the factor in samples of this tissue

Co-expressed genes (300):
HAND2, C1R, SERPINF1, APOD, CHRD, FBLN2, CNTROB, CARD9, ADISSP, GFPT2, PLCD1, TUBB3, IMPDH2, CALHM2, CLEC3B, APOE, C2, LMCD1, FNDC4, S100A4, RAB3IL1, TUBB6, KCNK4, LAMC3, RPRM,
SEPTIN5, SLC2A8, UBE2L6, KCNAB3, CATSPERZ, TBX2, FABP5, CES1, GPBAR1, AHCY, SLC27A3, PLPP1, MMP19, OLFML3, NKD2, APOC1, COLEC11, C4A, RPS18, PROK1, MEDAG, RGS16, ADAMTSL4, EMP3, ST6GALNAC4,
RBP1, AP2A1, IGFBP2, STRA6, POLD2, CDIP1, CFD, EBF4, OSBPL5, PCED1A, CPXM1, FAM20A, DTX1, SERPING1, CAMKK1, PHLDB1, ADAMTS15, RFTN1, SELENOM, CORO6, PROCR, KLK8, TSPAN4, PTN, PES1,
STMN3, TCEAL4, RAB7B, SMARCD3, C4B, NRXN2, TGFB1I1, GLIPR2, ACVRL1, PLPP3, MFGE8, PPP1R14A, S100A6, CDK4, TCEAL3, APEX1, CCDC184, C1QTNF1, PRMT1, IL15RA, PTH1R, WNT4, APBB1, RAB34, C1S,
ABCC8, IGFBP6, SLC38A5, STAR, FXYD5, FKBP11, SLC26A10P, PDLIM2, S100A3, NLE1, ROR2, AP2M1, COPZ2, ITGB1BP1, TMEM204, GDPD5, ENG, BIN1, WDR46, BYSL, SLC15A3, FHOD1, RPS3, PLXND1, TMEM256-PLSCR3,
PDE4A, RAMP1, RPS7, TAFA5, TCEAL1, BMP1, RPL18A, PDLIM4, SERPINH1, CLSTN3, PDLIM7, PPP5C, LY6E, EGLN2, SAMD11, DCTD, NLGN2, EIF4A3, EMD, CCT7, EMP1, RNH1, CCDC85B, MEIS3, ISLR,
PLEKHA4, CYP11A1, RARRES2, PLAC9, CDKN2C, RTL8C, NR2F1, MYBBP1A, RPL37A, CENPO, RASSF1, NOLC1, TMEM37, FXYD1, RP11-231P20.6, MAPK12, TSPAN9, IFRD2, ABCF2, PTMS, P3H3, SNX8, SNHG32, BPIFA2, THPO,
MGP, NEFH, RPL10, UROD, PHETA2, NAB2, EIF3H, GP1BB, PYGM, IFI27L2, RPL13A, PDLIM1, AIP, RPS2P5, OBSL1, LINC02572, OSR2, EFEMP2, RPL36A, NFATC4, RPL22L1, RARG, SYNGR1, PRSS21, ADCY3,
FHL3, SHMT2, TOP1MT, EFS, APCDD1, COX7A1, LSP1, RPL7A, ADCY1, THY1, FXYD6, PALM, RIC8A, HOXA10, ST6GALNAC6, GYPC, DEF8, STOML2, CDC25B, CORO2B, SNX17, P3H2, WNT2, DLG4, SH2D2A,
NOB1, RPL12, EEF1B2, CYBC1, NPR1, HK1, FBXO17, OXA1L, PSD, C4B_2, HOXD11, NOC2L, NIFK, NOP2, CAVIN3, TH, AEBP1, QTRT1, MAP7D3, TRIP6, RPL10A, SULF2, SEC61B, CUEDC2, NOP56,
RPL8, C11orf68, TNFRSF1A, RACK1, VAMP5, METAP1D, HMBS, IFFO1, PGAM1, GNL1, SRM, NUMBL, ABHD8, NT5C3B, RPLP2, SNX21, SLC39A1, ANKRD13B, PCOLCE, KCNIP3, SCARA5, COPS7A, HAAO, GDI1, CD248,
RPL29, REM1, RIPOR1, BRINP1, EIF3D, GLB1L2, ADGRE5, ASPHD1, SNAP47, GPX7, TEAD2, DCTN2, ARID5A, B3GAT3, ALKBH2, LAG3, DAXX, KCTD17, ZCCHC24, TUBG2, MAP3K6, STING1, FKBP7, HSPB2, EXOSC5
